lamellipodium (GO:0030027)
Homo sapiens, miEAA, GO Annotations indirect mature

microRNAs (1503):
hsa-let-7a-2-3p, hsa-let-7a-5p, hsa-let-7b-5p, hsa-let-7c-3p, hsa-let-7c-5p, hsa-let-7d-5p, hsa-let-7e-5p, hsa-let-7f-5p, hsa-let-7g-3p, hsa-let-7g-5p, hsa-let-7i-3p, hsa-let-7i-5p, hsa-miR-1-3p, hsa-miR-1-5p, hsa-miR-100-5p, hsa-miR-101-3p, hsa-miR-101-5p, hsa-miR-103a-2-5p, hsa-miR-103a-3p, hsa-miR-105-5p, hsa-miR-106a-5p, hsa-miR-106b-3p, hsa-miR-106b-5p, hsa-miR-107, hsa-miR-10a-3p,
hsa-miR-10b-3p, hsa-miR-10b-5p, hsa-miR-1178-3p, hsa-miR-1178-5p, hsa-miR-1182, hsa-miR-1184, hsa-miR-1185-5p, hsa-miR-1193, hsa-miR-1197, hsa-miR-1199-5p, hsa-miR-1200, hsa-miR-1202, hsa-miR-1207-5p, hsa-miR-122-5p, hsa-miR-1224-3p, hsa-miR-1224-5p, hsa-miR-1226-3p, hsa-miR-1226-5p, hsa-miR-1227-5p, hsa-miR-1228-3p, hsa-miR-1229-3p, hsa-miR-122b-5p, hsa-miR-1233-5p, hsa-miR-1236-3p, hsa-miR-1238-3p,
hsa-miR-124-3p, hsa-miR-1244, hsa-miR-1245a, hsa-miR-1247-3p, hsa-miR-1249-5p, hsa-miR-1250-3p, hsa-miR-1251-3p, hsa-miR-1252-3p, hsa-miR-1252-5p, hsa-miR-1253, hsa-miR-1255a, hsa-miR-1255b-2-3p, hsa-miR-1255b-5p, hsa-miR-1256, hsa-miR-125a-3p, hsa-miR-125a-5p, hsa-miR-125b-2-3p, hsa-miR-125b-5p, hsa-miR-126-3p, hsa-miR-1260a, hsa-miR-1260b, hsa-miR-1264, hsa-miR-1265, hsa-miR-1267, hsa-miR-127-5p,
hsa-miR-1270, hsa-miR-1271-3p, hsa-miR-1271-5p, hsa-miR-1272, hsa-miR-1273h-5p, hsa-miR-1275, hsa-miR-1276, hsa-miR-1277-5p, hsa-miR-1279, hsa-miR-128-1-5p, hsa-miR-128-2-5p, hsa-miR-128-3p, hsa-miR-1281, hsa-miR-1283, hsa-miR-1284, hsa-miR-1285-3p, hsa-miR-1286, hsa-miR-1287-5p, hsa-miR-1288-5p, hsa-miR-1289, hsa-miR-129-5p, hsa-miR-1292-3p, hsa-miR-1292-5p, hsa-miR-1293, hsa-miR-1294,
hsa-miR-1295a, hsa-miR-1298-3p, hsa-miR-1298-5p, hsa-miR-1301-3p, hsa-miR-1303, hsa-miR-1304-3p, hsa-miR-1305, hsa-miR-1306-5p, hsa-miR-1307-3p, hsa-miR-130b-5p, hsa-miR-132-3p, hsa-miR-1321, hsa-miR-1323, hsa-miR-133a-3p, hsa-miR-133a-5p, hsa-miR-133b, hsa-miR-134-3p, hsa-miR-1343-3p, hsa-miR-1343-5p, hsa-miR-135a-5p, hsa-miR-135b-3p, hsa-miR-135b-5p, hsa-miR-136-3p, hsa-miR-136-5p, hsa-miR-137-3p,
hsa-miR-138-5p, hsa-miR-139-3p, hsa-miR-139-5p, hsa-miR-140-3p, hsa-miR-141-3p, hsa-miR-141-5p, hsa-miR-142-3p, hsa-miR-142-5p, hsa-miR-143-3p, hsa-miR-143-5p, hsa-miR-144-3p, hsa-miR-144-5p, hsa-miR-145-3p, hsa-miR-145-5p, hsa-miR-1468-3p, hsa-miR-146a-3p, hsa-miR-146a-5p, hsa-miR-146b-5p, hsa-miR-1470, hsa-miR-147a, hsa-miR-148a-3p, hsa-miR-148b-3p, hsa-miR-149-3p, hsa-miR-149-5p, hsa-miR-150-5p,
hsa-miR-151a-5p, hsa-miR-151b, hsa-miR-152-3p, hsa-miR-153-3p, hsa-miR-153-5p, hsa-miR-154-5p, hsa-miR-155-3p, hsa-miR-155-5p, hsa-miR-1587, hsa-miR-15a-5p, hsa-miR-15b-5p, hsa-miR-16-1-3p, hsa-miR-16-2-3p, hsa-miR-16-5p, hsa-miR-17-3p, hsa-miR-17-5p, hsa-miR-181a-2-3p, hsa-miR-181a-5p, hsa-miR-181b-5p, hsa-miR-181c-5p, hsa-miR-181d-5p, hsa-miR-182-5p, hsa-miR-1825, hsa-miR-1827, hsa-miR-183-3p,
hsa-miR-183-5p, hsa-miR-184, hsa-miR-185-3p, hsa-miR-185-5p, hsa-miR-186-3p, hsa-miR-186-5p, hsa-miR-188-5p, hsa-miR-18a-3p, hsa-miR-18a-5p, hsa-miR-18b-5p, hsa-miR-1908-5p, hsa-miR-1909-3p, hsa-miR-190a-3p, hsa-miR-191-3p, hsa-miR-191-5p, hsa-miR-1910-3p, hsa-miR-1910-5p, hsa-miR-1913, hsa-miR-1914-3p, hsa-miR-1915-3p, hsa-miR-1915-5p, hsa-miR-192-3p, hsa-miR-192-5p, hsa-miR-193a-3p, hsa-miR-193a-5p,
hsa-miR-193b-3p, hsa-miR-193b-5p, hsa-miR-194-3p, hsa-miR-194-5p, hsa-miR-195-3p, hsa-miR-195-5p, hsa-miR-196a-5p, hsa-miR-196b-5p, hsa-miR-197-3p, hsa-miR-197-5p, hsa-miR-1972, hsa-miR-199a-3p, hsa-miR-199a-5p, hsa-miR-199b-3p, hsa-miR-199b-5p, hsa-miR-19a-3p, hsa-miR-19a-5p, hsa-miR-19b-1-5p, hsa-miR-19b-2-5p, hsa-miR-19b-3p, hsa-miR-200a-3p, hsa-miR-200b-3p, hsa-miR-200b-5p, hsa-miR-200c-3p, hsa-miR-200c-5p,
hsa-miR-202-3p, hsa-miR-202-5p, hsa-miR-203a-3p, hsa-miR-203b-3p, hsa-miR-204-3p, hsa-miR-204-5p, hsa-miR-205-5p, hsa-miR-2052, hsa-miR-2053, hsa-miR-2054, hsa-miR-206, hsa-miR-208a-3p, hsa-miR-208a-5p, hsa-miR-208b-3p, hsa-miR-208b-5p, hsa-miR-20a-3p, hsa-miR-20a-5p, hsa-miR-20b-5p, hsa-miR-21-5p, hsa-miR-210-3p, hsa-miR-211-3p, hsa-miR-211-5p, hsa-miR-2110, hsa-miR-2114-5p, hsa-miR-2115-3p,
hsa-miR-2115-5p, hsa-miR-212-3p, hsa-miR-214-3p, hsa-miR-214-5p, hsa-miR-215-5p, hsa-miR-216a-5p, hsa-miR-216b-3p, hsa-miR-216b-5p, hsa-miR-217-5p, hsa-miR-218-1-3p, hsa-miR-218-5p, hsa-miR-219a-5p, hsa-miR-219b-3p, hsa-miR-22-3p, hsa-miR-221-3p, hsa-miR-222-3p, hsa-miR-222-5p, hsa-miR-223-3p, hsa-miR-223-5p, hsa-miR-224-3p, hsa-miR-224-5p, hsa-miR-2276-5p, hsa-miR-2278, hsa-miR-2355-3p, hsa-miR-2355-5p,
hsa-miR-2392, hsa-miR-23a-3p, hsa-miR-23a-5p, hsa-miR-23b-3p, hsa-miR-23b-5p, hsa-miR-24-1-5p, hsa-miR-24-2-5p, hsa-miR-24-3p, hsa-miR-2467-3p, hsa-miR-2467-5p, hsa-miR-25-3p, hsa-miR-25-5p, hsa-miR-2681-5p, hsa-miR-26a-1-3p, hsa-miR-26a-2-3p, hsa-miR-26a-5p, hsa-miR-26b-5p, hsa-miR-27a-3p, hsa-miR-27a-5p, hsa-miR-27b-3p, hsa-miR-27b-5p, hsa-miR-28-5p, hsa-miR-2861, hsa-miR-296-3p, hsa-miR-297,
hsa-miR-298, hsa-miR-299-3p, hsa-miR-299-5p, hsa-miR-29a-3p, hsa-miR-29b-1-5p, hsa-miR-29b-2-5p, hsa-miR-29b-3p, hsa-miR-29c-3p, hsa-miR-300, hsa-miR-302a-3p, hsa-miR-302b-3p, hsa-miR-302b-5p, hsa-miR-302c-3p, hsa-miR-302c-5p, hsa-miR-302d-3p, hsa-miR-302d-5p, hsa-miR-302e, hsa-miR-302f, hsa-miR-3064-3p, hsa-miR-3064-5p, hsa-miR-3065-3p, hsa-miR-3065-5p, hsa-miR-30a-5p, hsa-miR-30b-3p, hsa-miR-30b-5p,
hsa-miR-30c-1-3p, hsa-miR-30c-2-3p, hsa-miR-30c-5p, hsa-miR-30d-5p, hsa-miR-30e-5p, hsa-miR-31-3p, hsa-miR-31-5p, hsa-miR-3116, hsa-miR-3119, hsa-miR-3120-3p, hsa-miR-3121-3p, hsa-miR-3121-5p, hsa-miR-3122, hsa-miR-3123, hsa-miR-3124-3p, hsa-miR-3125, hsa-miR-3126-5p, hsa-miR-3127-3p, hsa-miR-3127-5p, hsa-miR-3128, hsa-miR-3129-3p, hsa-miR-3129-5p, hsa-miR-3130-3p, hsa-miR-3132, hsa-miR-3133,
hsa-miR-3135a, hsa-miR-3135b, hsa-miR-3139, hsa-miR-3140-3p, hsa-miR-3143, hsa-miR-3144-5p, hsa-miR-3145-5p, hsa-miR-3149, hsa-miR-3150a-3p, hsa-miR-3150b-3p, hsa-miR-3151-3p, hsa-miR-3152-5p, hsa-miR-3153, hsa-miR-3155a, hsa-miR-3155b, hsa-miR-3157-5p, hsa-miR-3158-5p, hsa-miR-3160-3p, hsa-miR-3161, hsa-miR-3162-3p, hsa-miR-3163, hsa-miR-3165, hsa-miR-3167, hsa-miR-3170, hsa-miR-3173-3p,
hsa-miR-3174, hsa-miR-3175, hsa-miR-3176, hsa-miR-3177-5p, hsa-miR-3178, hsa-miR-3179, hsa-miR-3180, hsa-miR-3180-3p, hsa-miR-3180-5p, hsa-miR-3183, hsa-miR-3184-5p, hsa-miR-3185, hsa-miR-3187-3p, hsa-miR-3187-5p, hsa-miR-3188, hsa-miR-3189-3p, hsa-miR-3189-5p, hsa-miR-3190-3p, hsa-miR-3190-5p, hsa-miR-3191-3p, hsa-miR-3191-5p, hsa-miR-3192-3p, hsa-miR-3192-5p, hsa-miR-3194-5p, hsa-miR-3196,
hsa-miR-3198, hsa-miR-3199, hsa-miR-32-5p, hsa-miR-3200-3p, hsa-miR-3202, hsa-miR-320a-3p, hsa-miR-320c, hsa-miR-323a-3p, hsa-miR-323b-5p, hsa-miR-324-3p, hsa-miR-324-5p, hsa-miR-326, hsa-miR-328-3p, hsa-miR-329-3p, hsa-miR-329-5p, hsa-miR-330-5p, hsa-miR-331-3p, hsa-miR-331-5p, hsa-miR-335-3p, hsa-miR-335-5p, hsa-miR-337-3p, hsa-miR-338-3p, hsa-miR-338-5p, hsa-miR-339-5p, hsa-miR-33a-5p,
hsa-miR-33b-5p, hsa-miR-340-3p, hsa-miR-340-5p, hsa-miR-342-3p, hsa-miR-342-5p, hsa-miR-346, hsa-miR-34a-5p, hsa-miR-34b-3p, hsa-miR-34c-3p, hsa-miR-34c-5p, hsa-miR-3529-3p, hsa-miR-3605-3p, hsa-miR-3605-5p, hsa-miR-3606-3p, hsa-miR-361-5p, hsa-miR-3610, hsa-miR-3611, hsa-miR-3612, hsa-miR-3613-3p, hsa-miR-3614-5p, hsa-miR-3615, hsa-miR-3616-5p, hsa-miR-3617-3p, hsa-miR-3617-5p, hsa-miR-3619-5p,
hsa-miR-362-3p, hsa-miR-3620-5p, hsa-miR-3621, hsa-miR-3622a-5p, hsa-miR-3622b-5p, hsa-miR-363-3p, hsa-miR-363-5p, hsa-miR-3646, hsa-miR-3650, hsa-miR-3652, hsa-miR-3658, hsa-miR-365a-3p, hsa-miR-365b-3p, hsa-miR-3660, hsa-miR-3661, hsa-miR-3662, hsa-miR-3663-3p, hsa-miR-3663-5p, hsa-miR-3664-3p, hsa-miR-3664-5p, hsa-miR-3665, hsa-miR-3667-3p, hsa-miR-367-3p, hsa-miR-367-5p, hsa-miR-3671,
hsa-miR-3672, hsa-miR-3675-3p, hsa-miR-3675-5p, hsa-miR-3677-3p, hsa-miR-3677-5p, hsa-miR-3678-3p, hsa-miR-3679-5p, hsa-miR-3680-3p, hsa-miR-3682-3p, hsa-miR-3684, hsa-miR-3685, hsa-miR-3686, hsa-miR-3688-3p, hsa-miR-3689a-3p, hsa-miR-3689b-3p, hsa-miR-3689c, hsa-miR-3689d, hsa-miR-369-3p, hsa-miR-3690, hsa-miR-3691-3p, hsa-miR-3691-5p, hsa-miR-3692-3p, hsa-miR-3692-5p, hsa-miR-370-3p, hsa-miR-3714,
hsa-miR-371a-5p, hsa-miR-371b-5p, hsa-miR-372-3p, hsa-miR-372-5p, hsa-miR-373-3p, hsa-miR-373-5p, hsa-miR-374a-3p, hsa-miR-374a-5p, hsa-miR-374b-5p, hsa-miR-374c-5p, hsa-miR-375-3p, hsa-miR-376a-5p, hsa-miR-376b-5p, hsa-miR-376c-5p, hsa-miR-377-5p, hsa-miR-378a-3p, hsa-miR-378a-5p, hsa-miR-378b, hsa-miR-378c, hsa-miR-378d, hsa-miR-378e, hsa-miR-378f, hsa-miR-378g, hsa-miR-378h, hsa-miR-378i,
hsa-miR-381-3p, hsa-miR-381-5p, hsa-miR-382-3p, hsa-miR-382-5p, hsa-miR-383-3p, hsa-miR-383-5p, hsa-miR-384, hsa-miR-3908, hsa-miR-3909, hsa-miR-3911, hsa-miR-3912-3p, hsa-miR-3913-3p, hsa-miR-3913-5p, hsa-miR-3914, hsa-miR-3915, hsa-miR-3916, hsa-miR-3918, hsa-miR-3919, hsa-miR-3924, hsa-miR-3925-3p, hsa-miR-3927-3p, hsa-miR-3928-3p, hsa-miR-3928-5p, hsa-miR-3929, hsa-miR-3934-3p,
hsa-miR-3934-5p, hsa-miR-3936, hsa-miR-3937, hsa-miR-3941, hsa-miR-3942-3p, hsa-miR-3942-5p, hsa-miR-3944-5p, hsa-miR-3972, hsa-miR-3973, hsa-miR-3975, hsa-miR-3976, hsa-miR-3978, hsa-miR-409-3p, hsa-miR-410-5p, hsa-miR-411-5p, hsa-miR-412-3p, hsa-miR-421, hsa-miR-422a, hsa-miR-423-3p, hsa-miR-423-5p, hsa-miR-424-5p, hsa-miR-425-3p, hsa-miR-425-5p, hsa-miR-4251, hsa-miR-4252,
hsa-miR-4253, hsa-miR-4257, hsa-miR-4258, hsa-miR-4260, hsa-miR-4261, hsa-miR-4263, hsa-miR-4264, hsa-miR-4265, hsa-miR-4266, hsa-miR-4267, hsa-miR-4269, hsa-miR-4270, hsa-miR-4271, hsa-miR-4276, hsa-miR-4277, hsa-miR-4279, hsa-miR-4282, hsa-miR-4283, hsa-miR-4284, hsa-miR-4286, hsa-miR-4289, hsa-miR-429, hsa-miR-4290, hsa-miR-4292, hsa-miR-4294,
hsa-miR-4296, hsa-miR-4297, hsa-miR-4300, hsa-miR-4302, hsa-miR-4303, hsa-miR-4304, hsa-miR-4306, hsa-miR-4307, hsa-miR-4308, hsa-miR-4309, hsa-miR-431-5p, hsa-miR-4310, hsa-miR-4311, hsa-miR-4313, hsa-miR-4314, hsa-miR-4316, hsa-miR-4317, hsa-miR-4319, hsa-miR-432-3p, hsa-miR-4320, hsa-miR-4322, hsa-miR-4324, hsa-miR-4326, hsa-miR-4328, hsa-miR-4418,
hsa-miR-4422, hsa-miR-4423-3p, hsa-miR-4424, hsa-miR-4430, hsa-miR-4431, hsa-miR-4432, hsa-miR-4433a-3p, hsa-miR-4433a-5p, hsa-miR-4433b-3p, hsa-miR-4433b-5p, hsa-miR-4434, hsa-miR-4435, hsa-miR-4436a, hsa-miR-4438, hsa-miR-4441, hsa-miR-4443, hsa-miR-4445-5p, hsa-miR-4446-3p, hsa-miR-4446-5p, hsa-miR-4448, hsa-miR-4450, hsa-miR-4451, hsa-miR-4453, hsa-miR-4455, hsa-miR-4456,
hsa-miR-4457, hsa-miR-4458, hsa-miR-4463, hsa-miR-4464, hsa-miR-4466, hsa-miR-4469, hsa-miR-4471, hsa-miR-4476, hsa-miR-4477a, hsa-miR-4477b, hsa-miR-4478, hsa-miR-448, hsa-miR-4480, hsa-miR-4483, hsa-miR-4485-5p, hsa-miR-4486, hsa-miR-4487, hsa-miR-4489, hsa-miR-4492, hsa-miR-4493, hsa-miR-4496, hsa-miR-4497, hsa-miR-4498, hsa-miR-449a, hsa-miR-449b-5p,
hsa-miR-4500, hsa-miR-4505, hsa-miR-4509, hsa-miR-450a-1-3p, hsa-miR-450a-2-3p, hsa-miR-450b-3p, hsa-miR-450b-5p, hsa-miR-4510, hsa-miR-4512, hsa-miR-4514, hsa-miR-4515, hsa-miR-4516, hsa-miR-4517, hsa-miR-4519, hsa-miR-451a, hsa-miR-451b, hsa-miR-452-3p, hsa-miR-4520-2-3p, hsa-miR-4520-3p, hsa-miR-4525, hsa-miR-4526, hsa-miR-4527, hsa-miR-4528, hsa-miR-4529-5p, hsa-miR-4533,
hsa-miR-4534, hsa-miR-4537, hsa-miR-4538, hsa-miR-454-5p, hsa-miR-4540, hsa-miR-455-3p, hsa-miR-4632-3p, hsa-miR-4635, hsa-miR-4638-3p, hsa-miR-4638-5p, hsa-miR-4639-3p, hsa-miR-4640-3p, hsa-miR-4640-5p, hsa-miR-4642, hsa-miR-4643, hsa-miR-4644, hsa-miR-4646-3p, hsa-miR-4646-5p, hsa-miR-4648, hsa-miR-4649-3p, hsa-miR-4650-3p, hsa-miR-4650-5p, hsa-miR-4651, hsa-miR-4652-5p, hsa-miR-4653-3p,
hsa-miR-4654, hsa-miR-4656, hsa-miR-4659a-3p, hsa-miR-4659b-3p, hsa-miR-4661-3p, hsa-miR-4662a-5p, hsa-miR-4663, hsa-miR-4664-5p, hsa-miR-4665-5p, hsa-miR-4666a-3p, hsa-miR-4667-5p, hsa-miR-4668-5p, hsa-miR-4672, hsa-miR-4673, hsa-miR-4675, hsa-miR-4681, hsa-miR-4683, hsa-miR-4684-3p, hsa-miR-4684-5p, hsa-miR-4685-5p, hsa-miR-4686, hsa-miR-4687-3p, hsa-miR-4689, hsa-miR-4690-5p, hsa-miR-4691-3p,
hsa-miR-4691-5p, hsa-miR-4692, hsa-miR-4693-3p, hsa-miR-4694-3p, hsa-miR-4694-5p, hsa-miR-4695-5p, hsa-miR-4696, hsa-miR-4698, hsa-miR-4699-5p, hsa-miR-4700-3p, hsa-miR-4700-5p, hsa-miR-4701-5p, hsa-miR-4703-3p, hsa-miR-4703-5p, hsa-miR-4705, hsa-miR-4706, hsa-miR-4707-5p, hsa-miR-4708-5p, hsa-miR-4710, hsa-miR-4712-3p, hsa-miR-4713-5p, hsa-miR-4714-3p, hsa-miR-4714-5p, hsa-miR-4716-3p, hsa-miR-4717-3p,
hsa-miR-4717-5p, hsa-miR-4720-3p, hsa-miR-4720-5p, hsa-miR-4721, hsa-miR-4722-5p, hsa-miR-4723-3p, hsa-miR-4723-5p, hsa-miR-4725-3p, hsa-miR-4725-5p, hsa-miR-4726-5p, hsa-miR-4728-5p, hsa-miR-4730, hsa-miR-4731-5p, hsa-miR-4732-3p, hsa-miR-4734, hsa-miR-4735-5p, hsa-miR-4736, hsa-miR-4738-5p, hsa-miR-4739, hsa-miR-4740-3p, hsa-miR-4741, hsa-miR-4742-3p, hsa-miR-4744, hsa-miR-4747-3p, hsa-miR-4747-5p,
hsa-miR-4748, hsa-miR-4749-5p, hsa-miR-4751, hsa-miR-4752, hsa-miR-4753-3p, hsa-miR-4753-5p, hsa-miR-4755-3p, hsa-miR-4755-5p, hsa-miR-4756-3p, hsa-miR-4756-5p, hsa-miR-4757-3p, hsa-miR-4757-5p, hsa-miR-4758-3p, hsa-miR-4762-3p, hsa-miR-4762-5p, hsa-miR-4763-3p, hsa-miR-4763-5p, hsa-miR-4765, hsa-miR-4766-3p, hsa-miR-4766-5p, hsa-miR-4768-3p, hsa-miR-4768-5p, hsa-miR-4769-5p, hsa-miR-4770, hsa-miR-4772-3p,
hsa-miR-4772-5p, hsa-miR-4774-3p, hsa-miR-4775, hsa-miR-4778-3p, hsa-miR-4778-5p, hsa-miR-4779, hsa-miR-4782-3p, hsa-miR-4784, hsa-miR-4786-5p, hsa-miR-4787-5p, hsa-miR-4789-3p, hsa-miR-4789-5p, hsa-miR-4793-5p, hsa-miR-4795-5p, hsa-miR-4796-3p, hsa-miR-4796-5p, hsa-miR-4797-3p, hsa-miR-4797-5p, hsa-miR-4799-3p, hsa-miR-4799-5p, hsa-miR-4802-5p, hsa-miR-4804-5p, hsa-miR-483-3p, hsa-miR-483-5p, hsa-miR-484,
hsa-miR-485-5p, hsa-miR-486-3p, hsa-miR-488-3p, hsa-miR-489-3p, hsa-miR-490-3p, hsa-miR-490-5p, hsa-miR-491-5p, hsa-miR-493-3p, hsa-miR-493-5p, hsa-miR-494-3p, hsa-miR-494-5p, hsa-miR-495-3p, hsa-miR-495-5p, hsa-miR-496, hsa-miR-497-5p, hsa-miR-498-5p, hsa-miR-499a-3p, hsa-miR-499a-5p, hsa-miR-499b-3p, hsa-miR-5000-3p, hsa-miR-5000-5p, hsa-miR-5001-5p, hsa-miR-5003-3p, hsa-miR-5004-5p, hsa-miR-5006-3p,
hsa-miR-5006-5p, hsa-miR-5007-5p, hsa-miR-5008-5p, hsa-miR-5009-3p, hsa-miR-500a-5p, hsa-miR-501-3p, hsa-miR-501-5p, hsa-miR-5010-5p, hsa-miR-5011-5p, hsa-miR-502-3p, hsa-miR-502-5p, hsa-miR-504-3p, hsa-miR-504-5p, hsa-miR-5047, hsa-miR-505-3p, hsa-miR-505-5p, hsa-miR-506-3p, hsa-miR-507, hsa-miR-508-3p, hsa-miR-508-5p, hsa-miR-5087, hsa-miR-5088-3p, hsa-miR-5088-5p, hsa-miR-5089-5p, hsa-miR-509-3-5p,
hsa-miR-509-3p, hsa-miR-509-5p, hsa-miR-5093, hsa-miR-5094, hsa-miR-510-3p, hsa-miR-510-5p, hsa-miR-5100, hsa-miR-511-3p, hsa-miR-512-3p, hsa-miR-512-5p, hsa-miR-513a-3p, hsa-miR-513a-5p, hsa-miR-513b-3p, hsa-miR-513b-5p, hsa-miR-513c-3p, hsa-miR-514a-3p, hsa-miR-514a-5p, hsa-miR-514b-3p, hsa-miR-515-5p, hsa-miR-516a-3p, hsa-miR-516b-3p, hsa-miR-516b-5p, hsa-miR-517a-3p, hsa-miR-517c-3p, hsa-miR-5186,
hsa-miR-5187-5p, hsa-miR-5188, hsa-miR-5189-5p, hsa-miR-518a-5p, hsa-miR-518c-5p, hsa-miR-5190, hsa-miR-5191, hsa-miR-5192, hsa-miR-5193, hsa-miR-5194, hsa-miR-5195-3p, hsa-miR-5196-3p, hsa-miR-5196-5p, hsa-miR-5197-3p, hsa-miR-519a-3p, hsa-miR-519b-3p, hsa-miR-519c-3p, hsa-miR-519d-3p, hsa-miR-519e-5p, hsa-miR-520a-3p, hsa-miR-520a-5p, hsa-miR-520b-3p, hsa-miR-520c-3p, hsa-miR-520d-3p, hsa-miR-520d-5p,
hsa-miR-520e-3p, hsa-miR-520g-3p, hsa-miR-520h, hsa-miR-522-3p, hsa-miR-524-3p, hsa-miR-524-5p, hsa-miR-525-3p, hsa-miR-525-5p, hsa-miR-526b-3p, hsa-miR-526b-5p, hsa-miR-527, hsa-miR-532-3p, hsa-miR-539-5p, hsa-miR-541-3p, hsa-miR-541-5p, hsa-miR-542-3p, hsa-miR-542-5p, hsa-miR-543, hsa-miR-544a, hsa-miR-544b, hsa-miR-545-5p, hsa-miR-548a-3p, hsa-miR-548aa, hsa-miR-548ac, hsa-miR-548ae-3p,
hsa-miR-548ah-3p, hsa-miR-548aj-3p, hsa-miR-548aj-5p, hsa-miR-548am-3p, hsa-miR-548ap-3p, hsa-miR-548aq-3p, hsa-miR-548ar-3p, hsa-miR-548as-3p, hsa-miR-548at-3p, hsa-miR-548at-5p, hsa-miR-548au-3p, hsa-miR-548aw, hsa-miR-548ay-3p, hsa-miR-548az-3p, hsa-miR-548bb-3p, hsa-miR-548c-3p, hsa-miR-548d-3p, hsa-miR-548e-3p, hsa-miR-548e-5p, hsa-miR-548f-3p, hsa-miR-548f-5p, hsa-miR-548g-3p, hsa-miR-548g-5p, hsa-miR-548h-3p, hsa-miR-548j-3p,
hsa-miR-548l, hsa-miR-548n, hsa-miR-548q, hsa-miR-548s, hsa-miR-548t-3p, hsa-miR-548u, hsa-miR-548x-3p, hsa-miR-548x-5p, hsa-miR-548z, hsa-miR-549a-3p, hsa-miR-550a-3-5p, hsa-miR-550a-5p, hsa-miR-552-3p, hsa-miR-552-5p, hsa-miR-556-5p, hsa-miR-557, hsa-miR-5572, hsa-miR-558, hsa-miR-5580-3p, hsa-miR-5581-3p, hsa-miR-5581-5p, hsa-miR-5582-3p, hsa-miR-5582-5p, hsa-miR-5583-3p, hsa-miR-5583-5p,
hsa-miR-5585-3p, hsa-miR-5586-3p, hsa-miR-5586-5p, hsa-miR-5587-5p, hsa-miR-5588-3p, hsa-miR-5588-5p, hsa-miR-5589-5p, hsa-miR-5590-3p, hsa-miR-5591-5p, hsa-miR-561-3p, hsa-miR-564, hsa-miR-567, hsa-miR-5680, hsa-miR-5681a, hsa-miR-5681b, hsa-miR-5683, hsa-miR-5684, hsa-miR-5688, hsa-miR-5689, hsa-miR-569, hsa-miR-5690, hsa-miR-5692a, hsa-miR-5692b, hsa-miR-5692c, hsa-miR-5693,
hsa-miR-5695, hsa-miR-5698, hsa-miR-5699-5p, hsa-miR-570-3p, hsa-miR-5700, hsa-miR-5702, hsa-miR-5703, hsa-miR-5707, hsa-miR-573, hsa-miR-574-3p, hsa-miR-574-5p, hsa-miR-576-5p, hsa-miR-577, hsa-miR-5787, hsa-miR-580-3p, hsa-miR-580-5p, hsa-miR-582-3p, hsa-miR-582-5p, hsa-miR-583, hsa-miR-584-3p, hsa-miR-584-5p, hsa-miR-586, hsa-miR-587, hsa-miR-588, hsa-miR-589-5p,
hsa-miR-590-3p, hsa-miR-592, hsa-miR-593-3p, hsa-miR-596, hsa-miR-597-5p, hsa-miR-599, hsa-miR-603, hsa-miR-605-3p, hsa-miR-605-5p, hsa-miR-607, hsa-miR-6071, hsa-miR-6072, hsa-miR-6073, hsa-miR-6077, hsa-miR-6079, hsa-miR-608, hsa-miR-6081, hsa-miR-6085, hsa-miR-6086, hsa-miR-6088, hsa-miR-6089, hsa-miR-609, hsa-miR-610, hsa-miR-612, hsa-miR-6124,
hsa-miR-6126, hsa-miR-6127, hsa-miR-6128, hsa-miR-6129, hsa-miR-613, hsa-miR-6130, hsa-miR-6131, hsa-miR-6132, hsa-miR-6133, hsa-miR-6134, hsa-miR-615-3p, hsa-miR-615-5p, hsa-miR-616-5p, hsa-miR-6165, hsa-miR-618, hsa-miR-619-5p, hsa-miR-620, hsa-miR-624-3p, hsa-miR-625-3p, hsa-miR-626, hsa-miR-627-3p, hsa-miR-629-3p, hsa-miR-631, hsa-miR-637, hsa-miR-640,
hsa-miR-641, hsa-miR-642a-5p, hsa-miR-642b-5p, hsa-miR-644a, hsa-miR-648, hsa-miR-6499-3p, hsa-miR-6499-5p, hsa-miR-650, hsa-miR-6500-3p, hsa-miR-6501-3p, hsa-miR-6503-3p, hsa-miR-6503-5p, hsa-miR-6504-3p, hsa-miR-6504-5p, hsa-miR-6505-5p, hsa-miR-6506-5p, hsa-miR-6507-3p, hsa-miR-6507-5p, hsa-miR-6508-3p, hsa-miR-6509-5p, hsa-miR-651-3p, hsa-miR-6510-3p, hsa-miR-6510-5p, hsa-miR-6511a-5p, hsa-miR-6512-3p,
hsa-miR-6513-3p, hsa-miR-6513-5p, hsa-miR-6514-3p, hsa-miR-6514-5p, hsa-miR-6515-3p, hsa-miR-6515-5p, hsa-miR-6516-3p, hsa-miR-6516-5p, hsa-miR-652-3p, hsa-miR-654-3p, hsa-miR-654-5p, hsa-miR-655-3p, hsa-miR-655-5p, hsa-miR-656-5p, hsa-miR-658, hsa-miR-660-3p, hsa-miR-661, hsa-miR-663a, hsa-miR-665, hsa-miR-668-3p, hsa-miR-670-3p, hsa-miR-670-5p, hsa-miR-671-3p, hsa-miR-671-5p, hsa-miR-6715b-5p,
hsa-miR-6716-5p, hsa-miR-6719-3p, hsa-miR-6720-5p, hsa-miR-6721-5p, hsa-miR-6722-3p, hsa-miR-6726-5p, hsa-miR-6727-3p, hsa-miR-6728-3p, hsa-miR-6728-5p, hsa-miR-6729-3p, hsa-miR-6731-5p, hsa-miR-6732-3p, hsa-miR-6732-5p, hsa-miR-6733-3p, hsa-miR-6733-5p, hsa-miR-6734-3p, hsa-miR-6734-5p, hsa-miR-6737-5p, hsa-miR-6738-3p, hsa-miR-6738-5p, hsa-miR-6739-5p, hsa-miR-6740-3p, hsa-miR-6741-3p, hsa-miR-6742-3p, hsa-miR-6742-5p,
hsa-miR-6744-3p, hsa-miR-6744-5p, hsa-miR-6745, hsa-miR-6746-3p, hsa-miR-6746-5p, hsa-miR-6747-5p, hsa-miR-6748-5p, hsa-miR-6749-3p, hsa-miR-675-5p, hsa-miR-6751-3p, hsa-miR-6751-5p, hsa-miR-6752-5p, hsa-miR-6753-3p, hsa-miR-6753-5p, hsa-miR-6754-3p, hsa-miR-6754-5p, hsa-miR-6755-3p, hsa-miR-6755-5p, hsa-miR-6756-3p, hsa-miR-6756-5p, hsa-miR-6757-5p, hsa-miR-6758-3p, hsa-miR-6758-5p, hsa-miR-6759-3p, hsa-miR-676-3p,
hsa-miR-6760-5p, hsa-miR-6762-3p, hsa-miR-6762-5p, hsa-miR-6763-5p, hsa-miR-6764-3p, hsa-miR-6764-5p, hsa-miR-6766-3p, hsa-miR-6766-5p, hsa-miR-6767-3p, hsa-miR-6768-3p, hsa-miR-6768-5p, hsa-miR-6769a-5p, hsa-miR-6769b-3p, hsa-miR-6769b-5p, hsa-miR-6770-3p, hsa-miR-6770-5p, hsa-miR-6771-3p, hsa-miR-6771-5p, hsa-miR-6772-5p, hsa-miR-6777-3p, hsa-miR-6777-5p, hsa-miR-6778-3p, hsa-miR-6778-5p, hsa-miR-6779-3p, hsa-miR-6779-5p,
hsa-miR-6780a-5p, hsa-miR-6780b-5p, hsa-miR-6781-5p, hsa-miR-6782-3p, hsa-miR-6782-5p, hsa-miR-6783-3p, hsa-miR-6783-5p, hsa-miR-6784-3p, hsa-miR-6785-5p, hsa-miR-6786-3p, hsa-miR-6787-5p, hsa-miR-6788-5p, hsa-miR-6790-3p, hsa-miR-6791-3p, hsa-miR-6791-5p, hsa-miR-6792-3p, hsa-miR-6792-5p, hsa-miR-6793-3p, hsa-miR-6794-3p, hsa-miR-6794-5p, hsa-miR-6795-3p, hsa-miR-6796-3p, hsa-miR-6797-5p, hsa-miR-6799-5p, hsa-miR-6800-3p,
hsa-miR-6801-3p, hsa-miR-6801-5p, hsa-miR-6802-3p, hsa-miR-6803-5p, hsa-miR-6804-5p, hsa-miR-6805-5p, hsa-miR-6806-3p, hsa-miR-6806-5p, hsa-miR-6807-3p, hsa-miR-6807-5p, hsa-miR-6808-5p, hsa-miR-6809-3p, hsa-miR-6809-5p, hsa-miR-6810-3p, hsa-miR-6810-5p, hsa-miR-6811-3p, hsa-miR-6812-5p, hsa-miR-6813-3p, hsa-miR-6813-5p, hsa-miR-6814-5p, hsa-miR-6816-3p, hsa-miR-6816-5p, hsa-miR-6817-3p, hsa-miR-6818-3p, hsa-miR-6819-3p,
hsa-miR-6819-5p, hsa-miR-6821-3p, hsa-miR-6824-3p, hsa-miR-6825-5p, hsa-miR-6826-3p, hsa-miR-6827-3p, hsa-miR-6828-3p, hsa-miR-6828-5p, hsa-miR-6829-3p, hsa-miR-6829-5p, hsa-miR-6831-5p, hsa-miR-6832-3p, hsa-miR-6832-5p, hsa-miR-6833-3p, hsa-miR-6834-5p, hsa-miR-6835-3p, hsa-miR-6836-3p, hsa-miR-6836-5p, hsa-miR-6837-3p, hsa-miR-6837-5p, hsa-miR-6838-3p, hsa-miR-6838-5p, hsa-miR-6841-3p, hsa-miR-6842-3p, hsa-miR-6842-5p,
hsa-miR-6843-3p, hsa-miR-6845-3p, hsa-miR-6845-5p, hsa-miR-6846-5p, hsa-miR-6847-3p, hsa-miR-6847-5p, hsa-miR-6848-3p, hsa-miR-6848-5p, hsa-miR-6849-3p, hsa-miR-6851-3p, hsa-miR-6851-5p, hsa-miR-6852-3p, hsa-miR-6852-5p, hsa-miR-6855-5p, hsa-miR-6856-5p, hsa-miR-6857-5p, hsa-miR-6858-3p, hsa-miR-6858-5p, hsa-miR-6859-5p, hsa-miR-6860, hsa-miR-6861-3p, hsa-miR-6862-3p, hsa-miR-6862-5p, hsa-miR-6864-3p, hsa-miR-6864-5p,
hsa-miR-6866-3p, hsa-miR-6867-3p, hsa-miR-6867-5p, hsa-miR-6868-3p, hsa-miR-6868-5p, hsa-miR-6869-5p, hsa-miR-6870-3p, hsa-miR-6870-5p, hsa-miR-6871-5p, hsa-miR-6872-3p, hsa-miR-6873-3p, hsa-miR-6873-5p, hsa-miR-6875-3p, hsa-miR-6875-5p, hsa-miR-6876-3p, hsa-miR-6876-5p, hsa-miR-6877-3p, hsa-miR-6877-5p, hsa-miR-6878-3p, hsa-miR-6878-5p, hsa-miR-6879-3p, hsa-miR-6880-5p, hsa-miR-6881-5p, hsa-miR-6882-3p, hsa-miR-6883-3p,
hsa-miR-6883-5p, hsa-miR-6884-3p, hsa-miR-6884-5p, hsa-miR-6885-3p, hsa-miR-6887-3p, hsa-miR-6888-5p, hsa-miR-6889-5p, hsa-miR-6890-3p, hsa-miR-6890-5p, hsa-miR-6891-3p, hsa-miR-6891-5p, hsa-miR-6892-3p, hsa-miR-6893-3p, hsa-miR-6893-5p, hsa-miR-6894-3p, hsa-miR-6894-5p, hsa-miR-6895-3p, hsa-miR-6895-5p, hsa-miR-7-1-3p, hsa-miR-7-2-3p, hsa-miR-7-5p, hsa-miR-708-5p, hsa-miR-7106-5p, hsa-miR-7107-3p, hsa-miR-7108-3p,
hsa-miR-7109-3p, hsa-miR-7109-5p, hsa-miR-711, hsa-miR-7110-3p, hsa-miR-7110-5p, hsa-miR-7111-5p, hsa-miR-7113-5p, hsa-miR-7150, hsa-miR-7151-3p, hsa-miR-7151-5p, hsa-miR-7153-3p, hsa-miR-7153-5p, hsa-miR-7154-3p, hsa-miR-7155-5p, hsa-miR-7156-3p, hsa-miR-7157-5p, hsa-miR-7158-3p, hsa-miR-7160-5p, hsa-miR-7161-5p, hsa-miR-7162-3p, hsa-miR-7162-5p, hsa-miR-744-3p, hsa-miR-744-5p, hsa-miR-758-5p, hsa-miR-760,
hsa-miR-761, hsa-miR-762, hsa-miR-764, hsa-miR-765, hsa-miR-766-3p, hsa-miR-766-5p, hsa-miR-767-5p, hsa-miR-769-3p, hsa-miR-769-5p, hsa-miR-7845-5p, hsa-miR-7847-3p, hsa-miR-7851-3p, hsa-miR-7852-3p, hsa-miR-7853-5p, hsa-miR-7854-3p, hsa-miR-7855-5p, hsa-miR-7977, hsa-miR-802, hsa-miR-8052, hsa-miR-8055, hsa-miR-8056, hsa-miR-8059, hsa-miR-8062, hsa-miR-8063, hsa-miR-8064,
hsa-miR-8069, hsa-miR-8071, hsa-miR-8077, hsa-miR-8079, hsa-miR-8080, hsa-miR-8082, hsa-miR-8083, hsa-miR-8084, hsa-miR-8085, hsa-miR-8086, hsa-miR-8087, hsa-miR-8089, hsa-miR-8485, hsa-miR-873-5p, hsa-miR-875-3p, hsa-miR-876-3p, hsa-miR-876-5p, hsa-miR-877-3p, hsa-miR-877-5p, hsa-miR-885-5p, hsa-miR-887-3p, hsa-miR-887-5p, hsa-miR-888-3p, hsa-miR-888-5p, hsa-miR-890,
hsa-miR-891a-3p, hsa-miR-892b, hsa-miR-9-3p, hsa-miR-9-5p, hsa-miR-920, hsa-miR-921, hsa-miR-922, hsa-miR-92a-1-5p, hsa-miR-92a-2-5p, hsa-miR-92a-3p, hsa-miR-92b-3p, hsa-miR-93-3p, hsa-miR-93-5p, hsa-miR-936, hsa-miR-937-5p, hsa-miR-939-3p, hsa-miR-939-5p, hsa-miR-940, hsa-miR-942-3p, hsa-miR-942-5p, hsa-miR-95-5p, hsa-miR-9500, hsa-miR-96-3p, hsa-miR-96-5p, hsa-miR-98-5p,
hsa-miR-99a-3p, hsa-miR-99a-5p, hsa-miR-99b-3p
